# nucleosomal DNA binding

Organism: Dictyostelium discoideum
Source: Gene Ontology annotations
Aspect: molecular function
Evidence codes: IBA biological aspect of ancestor

Binding to the DNA portion of a nucleosome.

Genes annotated directly (1):
- H1 (calmodulin-binding protein): enables, IBA

Identifier: GO:0031492
Parent terms: is a chromatin DNA binding; is a nucleosome binding
